PD229884
Homo sapiens, Probes & Drugs

Targets (7):
- ALDH1A1 (aldehyde dehydrogenase 1 family member A1): biochemical pActivity 4.5
- HPGD (15-hydroxyprostaglandin dehydrogenase): biochemical pActivity 4.55
- HSD17B10 (hydroxysteroid 17-beta dehydrogenase 10): biochemical pActivity 4.5
- HTT (huntingtin): biochemical pActivity 4.45
- KDM4E (lysine demethylase 4E): biochemical pActivity 6.25
- LMNA (lamin A/C): biochemical pActivity 6.8
- MAPT (microtubule associated protein tau): biochemical pActivity 4.95
